Organism: Homo sapiens
Source: Harmonizome dataset CTD Gene-Chemical Interactions
Set type: chemical
Association: gene-chemical associations by manual literature curation
Measurement: association by literature curation

Genes (87):
- APAF1 (apoptotic peptidase activating factor 1)
- TBXA2R (thromboxane A2 receptor)
- PLA2G2A (phospholipase A2 group IIA)
- MAF (MAF bZIP transcription factor)
- TP53 (tumor protein p53)
- MPO (myeloperoxidase)
- ABCC4 (ATP binding cassette subfamily C member 4 (PEL blood group))
- ABCC3 (ATP binding cassette subfamily C member 3)
- EP300 (EP300 lysine acetyltransferase)
- PARP1 (poly(ADP-ribose) polymerase 1)
- ARNT (aryl hydrocarbon receptor nuclear translocator)
- CYP3A4 (cytochrome P450 family 3 subfamily A member 4)
- GPT (glutamic--pyruvic transaminase)
- SLCO1B1 (solute carrier organic anion transporter family member 1B1)
- HSD11B1 (hydroxysteroid 11-beta dehydrogenase 1)
- ABCC1 (ATP binding cassette subfamily C member 1 (ABCC1 blood group))
- HMGCR (3-hydroxy-3-methylglutaryl-CoA reductase)
- HRAS (HRas proto-oncogene, GTPase)
- CYP2E1 (cytochrome P450 family 2 subfamily E member 1)
- SLC4A2 (solute carrier family 4 member 2)
- PGR (progesterone receptor)
- HNF1A (HNF1 homeobox A)
- CCND3 (cyclin D3)
- SMAD7 (SMAD family member 7)
- NOS2 (nitric oxide synthase 2)
- TNFRSF10B (TNF receptor superfamily member 10b)
- BCL2 (BCL2 apoptosis regulator)
- NQO1 (NAD(P)H quinone dehydrogenase 1)
- AKR1C2 (aldo-keto reductase family 1 member C2)
- SLC27A5 (solute carrier family 27 member 5)
- EDN2 (endothelin 2)
- CXCL8 (C-X-C motif chemokine ligand 8)
- ABCB11 (ATP binding cassette subfamily B member 11)
- NR3C1 (nuclear receptor subfamily 3 group C member 1)
- ABCC2 (ATP binding cassette subfamily C member 2)
- AKR1C3 (aldo-keto reductase family 1 member C3)
- TNF (tumor necrosis factor)
- MDM2 (MDM2 proto-oncogene)
- IFNG (interferon gamma)
- SMAD3 (SMAD family member 3)
- TBXAS1 (thromboxane A synthase 1)
- NFKBIA (NFKB inhibitor alpha)
- MCL1 (MCL1 apoptosis regulator, BCL2 family member)
- RHOA (ras homolog family member A)
- CASP8 (caspase 8)
- HNF1B (HNF1 homeobox B)
- DLC1 (DLC1 Rho GTPase activating protein)
- CCL5 (C-C motif chemokine ligand 5)
- CCL2 (C-C motif chemokine ligand 2)
- TAT (tyrosine aminotransferase)
- NFE2L2 (NFE2 like bZIP transcription factor 2)
- AKR1C1 (aldo-keto reductase family 1 member C1)
- RB1 (RB transcriptional corepressor 1)
- EDN1 (endothelin 1)
- TGFB1 (transforming growth factor beta 1)
- BAX (BCL2 associated X, apoptosis regulator)
- AKT1 (AKT serine/threonine kinase 1)
- IVL (involucrin)
- CCND1 (cyclin D1)
- CASP7 (caspase 7)
- KRAS (KRas proto-oncogene, GTPase)
- PRDX1 (peroxiredoxin 1)
- BLVRA (biliverdin reductase A)
- NR1H4 (nuclear receptor subfamily 1 group H member 4)
- MAPK3 (mitogen-activated protein kinase 3)
- IL6 (interleukin 6)
- MAFG (MAF bZIP transcription factor G)
- SLCO1B3 (solute carrier organic anion transporter family member 1B3)
- MAPK1 (mitogen-activated protein kinase 1)
- CASP9 (caspase 9)
- CDH1 (cadherin 1)
- HGF (hepatocyte growth factor)
- SULT2A1 (sulfotransferase family 2A member 1)
- EGFR (epidermal growth factor receptor)
- PTGS2 (prostaglandin-endoperoxide synthase 2)
- PRKCD (protein kinase C delta)
- NR3C2 (nuclear receptor subfamily 3 group C member 2)
- APOM (apolipoprotein M)
- RAF1 (Raf-1 proto-oncogene, serine/threonine kinase)
- CXCL2 (C-X-C motif chemokine ligand 2)
- E2F1 (E2F transcription factor 1)
- PRKCB (protein kinase C beta)
- GCLC (glutamate-cysteine ligase catalytic subunit)
- CASP3 (caspase 3)
- PCNA (proliferating cell nuclear antigen)
- CFLAR (CASP8 and FADD like apoptosis regulator)
- CASP6 (caspase 6)

Gene list: Ursodeoxycholic Acid
A bile acid found in the bile of bears (Ursidae) as a conjugate with taurine. Used therapeutically, it prevents the synthesis and absorption of cholesterol and can lead to the dissolution of gallstones. (Chemical Entities of Biological Interest Ontology, CHEBI_9907)
Link: http://ctdbase.org/detail.go?type=chem&acc=D014580
